# pseudohypoparathyroidism type 1A

Organism: Xenopus tropicalis
Source: Alliance of Genome Resources disease annotations
Evidence codes: IEA electronic annotation

A pseudohypoparathyroidism that characterized by shortening and widening of long bones located in the hand or located in the foot along with short stature, obesity, rounded face, and lack of responsiveness to parathyroid hormone that has material basis in a mutation resulting in loss of function of the Gs-alpha isoform of the GNAS gene on the maternal allele. This results in expression of the Gs-alpha protein only from the paternal allele.

Associated genes (1):
- pthlh (parathyroid hormone-like hormone): implicated via orthology, IEA based on Pthlh (Mmu)

Identifier: DOID:0080053
Synonyms: Albright's hereditary osteodystrophy; Albright hereditary osteodystrophy; Albright hereditary osteodystrophy with multiple hormone resistance; PHP1A; PHP IA; pseudohypoparathyroidism 1A
Parent terms: is a pseudohypoparathyroidism
